microRNA set: phosphatidic acid metabolic process (GO:0046473)
Species: Mus musculus
Database: miEAA, GO Annotations indirect mature

microRNAs (7):
mmu-miR-199a-5p mmu-miR-155-5p mmu-miR-15a-5p mmu-miR-149-5p mmu-miR-375-3p mmu-miR-1903 mmu-miR-129-5p
